GOBP_POSITIVE_REGULATION_OF_MITOCHONDRIAL_MEMBRANE_PERMEABILITY
Homo sapiens, MSigDB 2026.2.Hs, GO biological process

positive regulation of mitochondrial membrane permeability

Exact source: GO:0035794

Members (34):
- MUL1 (mitochondrial E3 ubiquitin protein ligase 1)
- BNIP3 (BCL2 interacting protein 3)
- BCL2L1 (BCL2 like 1)
- PPIF (peptidylprolyl isomerase F)
- STPG1 (sperm tail PG-rich repeat containing 1)
- LRRK2 (leucine rich repeat kinase 2)
- RHOT1 (ras homolog family member T1)
- HIP1R (huntingtin interacting protein 1 related)
- CASP6 (caspase 6)
- GSK3A (glycogen synthase kinase 3 alpha)
- SLC9A1 (solute carrier family 9 member A1)
- TMEM102 (transmembrane protein 102)
- RTL10 (retrotransposon Gag like 10)
- ATF2 (activating transcription factor 2)
- SLC25A5 (solute carrier family 25 member 5)
- BNIP3L (BCL2 interacting protein 3 like)
- HSPA1A (heat shock protein family A (Hsp70) member 1A)
- RHOT2 (ras homolog family member T2)
- BAK1 (BCL2 antagonist/killer 1)
- SLC35F6 (solute carrier family 35 member F6)
- ZNF205 (zinc finger protein 205)
- MPV17L (MPV17 mitochondrial inner membrane protein like)
- MIR29C (microRNA 29c)
- FZD9 (frizzled class receptor 9)
- BLOC1S2 (biogenesis of lysosomal organelles complex 1 subunit 2)
- SIVA1 (SIVA1 apoptosis inducing factor)
- SPG7 (SPG7 matrix AAA peptidase subunit, paraplegin)
- MIR29A (microRNA 29a)
- MIR29B1 (microRNA 29b-1)
- VDAC2 (voltage dependent anion channel 2)
- ACAA2 (acetyl-CoA acyltransferase 2)
- TMEM14A (transmembrane protein 14A)
- BOK (BCL2 family apoptosis regulator BOK)
- GSK3B (glycogen synthase kinase 3 beta)
